Organism: Homo sapiens
Source: ChEA3 tissue library, innate immunity
Content: genes co-expressed with the factor in samples of this tissue

Co-expressed genes (300):
CLCN6 ZNF821 CTDSPL2 RC3H2 TTC27 EDRF1 HNRNPK EMC1 TSLIG2 MEX3C BMS1P16 SNURF SLC41A3 RGPD2 ZFAND1 HSPA14 TSC1 LEMD3 NPIPB9 MKRN3 ARHGAP12 PROSER1 HNRNPH1 TCEA1 ZFP37
MOK RNF138 DZANK1 RCOR3 ZNF84 TSSK3 BEND7 YTHDC1 ZNF713 TACR1 PALS2 C11orf58 USP26 ABCB11 TBCE EIF4A2 B3GLCT MSANTD2 MCAM MSH6 ZNF254 SSX2IP CTD-3233P19.8 JMY URI1
GTF2H1 FUBP1 ZC3H14 PFDN2 GLG1 PMS1 LMTK2 HIBCH MBTD1 SHISA8 ZNG1F AC006486.9 PCYOX1 AC005776.1 GRIN2C CTD-3092A11.1 EVX2 ZNF807P RALGAPA1 RPEP4 H1-9P AC002519.6 RP11-67P15.1 RP11-645C24.6 RP11-147L13.7
KLHL31 RP11-1212A22.7 RP11-98D18.7 HMGB1P9 WDR19 AP1G1 USP17L7 DEFB135 RP11-60E8.3 RPEL1 ACTG1P22 RP11-111F5.2 TNRC6C DCAF16 RP3-370M22.8 CTD-2036J7.1 AGPAT5 SUSD5 RPL7AP2 RP11-763B22.7 DNAJC24 RPS4XP9 OACYLP NUDT8 RP11-539G18.1
USP17L23 AC074338.4 RP11-190C22.1 MT1P3 RP11-793H4.1 JMJD7-PLA2G4B CFAP210 PPP4R3A FBXW7 SGCA PIK3R1 OTUD3 SYNDIG1 YBX1P10 ALS2 TRMT11 AC098831.4 ATAD5 CTD-3145H4.1 CSPP1 WRNIP1 PCDHGA7 CCDC34 KCND3 PLGLB2
TARDBP CYP2U1 TAF3 HNRNPH3 RP11-342M3.2 RAB11A AC002075.4 FAM117B NAA16 ZNF721 PFN1P3 BPTF SPPL3 SLC6A15 CBX8 TNKS RP11-1023L17.1 SLITRK2 PCMTD1 PTK2 MEX3B RP11-193H5.8 ZNF322 EIF3A KATNB1
WDR6 RSRC2 RP3-399J4.4 SFPQ ZNF441 LRRC47 CRNKL1 RPL23AP3 IFNWP2 NPC1L1 CFAP20 EIF3LP2 RBMX ELOVL2 DPH6 TAF1 ZNF771 NDUFAF6 NOAZFP NUCLEOLIN AFG3L2 AKR1B10P2 EIF4B UTY IGHV3-53
PTCH1 HMGN2P4 CNNM3 ZDBF2 KLHL28 SRSF10 ZMYM2 RP11-540D14.8 KLHL24 METAP2 AC138969.4 TRIM23 RP11-391L3.5 NPM1 RPL12P29 AC108938.5 ZNF678 NR1D2 ZNF75D MOCS2 RP11-196G11.1 BNIP3L XXBAC-BPG181M17.5 RMND5A PRMT8
GRM7 SUMO1 RNF139 FAM168B PUM1 PLK2 RIOK3 EPHA4 AKAP9 SIKE1 ZRANB1 CHMP2B PHF20L1 SLC4A9 KANSL1 HSFY1 GGH RRN3 ELOVL4 RP11-295B17.6 CDC37L1 ATF7IP FBXL20 SREK1 POLR2A
FBXL4 PHF6 TBC1D15 TRA2A RBM24 NSUN6 GINM1 TEKT3 PCBP2 RAB6A CAMSAP3 DYRK1A CC2D2A NRSN2 ERCC3 MATCAP2 LUC7L2 RBM12B CUL3 CDNF ITPRID1 C9orf85 KMT5B SLTM KIF5B
ZNF236 CEP95 TNPO1P1 TRIM60P18 BRI3BPP1 ARCN1 WDR47 RP11-613M10.9 RP11-420K14.6 FXR1 P2RX5 CEP89 KLF12 ESF1 UPF2 AFF4 KCTD8 MIER3 INTS2 RAB33B UBFD1 PMS2P7 SENP6 CDIP1 PRKCE
STRBP NPM1P34 ZNF432 IQUB GATAD2B AC009487.6 SOCS5 ZNF644 MPC1 MESP1 KIDINS220 IVNS1ABP MIMS1 FUBP3 MMGT1 GALNT11 EPDR1 ARMH4 BEST2 ZNF813 DIPK2A PNN GOPC RBM5 HAUS6

Transcription factor: ZNF10 (zinc finger protein 10)
